GO term: P-type proton-exporting transporter activity
Species: Candida tropicalis MYA-3404
Database: Gene Ontology annotations
Description: Enables the transfer of protons from one side of a membrane to the other according to the reaction: ATP + H2O + H+(in) = ADP + phosphate + H+(out). These transporters use a phosphorylative mechanism, which have a phosphorylated intermediate state during the ion transport cycle.
Identifier: GO:0008553
Synonyms: hydrogen exporting ATPase activity, phosphorylative mechanism; proton-transporting ATPase activity
Parent terms: is a proton transmembrane transporter activity; is a P-type ion transporter activity; is a ATPase-coupled monoatomic cation transmembrane transporter activity
Aspect: molecular function
Evidence codes: IEA electronic annotation

Genes annotated directly (2):
- ATP2 (F1F0 ATP synthase subunit beta): enables, IEA
- PMA1 (H(+)-exporting P2-type ATPase): enables, IEA
